Transcription factor: ZKSCAN3 (zinc finger with KRAB and SCAN domains 3)
Species: Homo sapiens
Database: ChEA3 tissue library, cervix
Content: genes co-expressed with the factor in samples of this tissue

Co-expressed genes (300):
CTC-479C5.12, ZBTB8A, ZNF382, WDR31, B3GAT2, HOOK3, DAPK2, ZNF660, ZNF850, MCF2L2, RP11-307A17.2, NANOG, USP8, INO80C, CORIN, PXMP4, EFCAB11, C3orf62, CYP20A1, ZNF844, USP4, NOS1, RPS3AP5, RRN3P3, RP11-44M6.3,
NDUFV3, ZNF490, HIF3A, RPS6KA5, CTD-2245F17.3, CSF2RA, PCBD2, TMEM239, ZNF620, PLEKHA3, GZMB, AP5S1, HLA-DQA1, ZNF557, NSRP1P1, S1PR2, SPIB, REXO1L1P, TBX6, MS4A2, COMP, CFAP68, NSRP1, HRG, PINLYP,
VRK3, PGM5P2, AC010886.2, LAIR1, TSSC2, ZNF665, FBXO48, SV2C, TRMT9B, MAS1, SGSM1, MRPS17P1, AC016712.1, DISP2, CRPPA, AC010287.1, RP11-7F17.1, RP11-217O12.1, CYP3A5, RNFT2, ANGPT2, BTK, RPSAP48, MGC2752, SCYL3,
ZNG1C, RPS20P22, TVP23C, RPL26P31, GSAP, RP11-354K4.1, HS3ST3B1, SRRM1, ZFP14, SIRT5, STAP2, PODNL1, CARD8, DNAL1, SLC1A6, C2orf81, BBIP1, IZUMO2, HYKK, MYO15A, MORN3, FRMPD1, SPATA17, NEK5, SOX11,
LILRA5, RP11-215A21.2, MTND4P30, ZNF26, IL12RB1, SLC29A4, METTL21A, KIAA0586, ABHD18, VWA5B1, YWHAQP5, ALDH2, NT5DC3, AP1M1, RPS6P20, DRAXIN, NPFFR1, RASGRP4, RPS12P26, RBFOX3, DNMT3A, TRIM38, RHBG, RP11-270M14.1, VPS26C,
SBSPON, RP11-14C10.2, ANKRD12, KCTD19, TMEM68, SLC3A1, ENTPD1, RP1-102E24.1, CLLU1, SLC18A1, ZNF225, CD28, CEACAM8, ZNF506, DNAJC24, FOLR2, KIN, TMEM105, CHST9, VMAC, RP11-38O23.4, ZNF117, TMBIM4, CEP43, SPATA6L,
RP11-1348G14.1, PEAK3, TLR3, GPRIN3, SLAMF8, FAM204A, NAIP, KCNJ3, ZNF283, ZNF774, NLRC3, SPINK9, RASGRP3, SCRG1, USHBP1, TRIM13, MEIOC, GON4L, TLCD2, CFHR1, MARCHF1, KIR3DX1, RPS6KA6, SCAPER, RP11-157K17.5,
RPL3P12, SLC16A10, IGSF6, CD33, EYA1, RSRC1, ZNF347, CCR4, LIN28A, LCMT2, AC090602.2, SNX22, RP11-1072C15.1, CIROZ, SLC35E3, LY9, CIBAR1P2, HEPACAM, IBA57, RSKR, BTBD9, CRB1, ST8SIA4, ZCCHC4, ADA2,
LCTL, CCDC198, CDK11A, PRKN, ETFBKMT, OFD1, ATG10, SRL, STRIP2, MMACHC, CAPS, RPS27L, ANKS1B, FAM193A, EYS, REL, SLC7A7, CCDC159, ACBD7, RPL32P34, RP1-296G17.3, HLA-DRB1, CWC25, ZNF568, SLC17A8,
UNC13C, WIPF3, RHD, SLCO1A2, RILPL2, PCDH11Y, ELAPOR1, PDE6B, ZNF684, APOBEC3D, RPL21P127, CYBB, CD226, DUSP28, GPALPP1, RPL31P11, CDC20B, ZNF426, GLB1L3, SHOX, KRABD5, SNRNP35, FERMT3, ARMCX7P, HCST,
PTPRE, DNAAF1, RPL3P4, CCR6, PCSK7, ZNF280B, CRYZL1, PTPN22, GPR82, CSF1R, HLA-DPA1, RIPOR2, AC017079.4, DRC8, HCLS1, AIF1, GPR155, ASB16, ZNF788P, RP11-179H18.5, DDX55, RAB42, SAG, GNLY, ATCAY,
RP11-45P15.2, ZNF414, ZNF90, B2M, CCDC170, ZBTB8B, RPL35P4, MAB21L3, RPL17P41, NOL9, ITGAM, SIRPG, CABYR, MYCBPAP, DPPA4, SLC13A5, ITPRIPL1, SLITRK2, CTD-3193K9.1, ZNF169, MOBP, SH2D3A, RP4-597J3.1, SDCCAG8, TNFRSF9
